# autosomal dominant autoinflammation, panniculitis, and dermatosis syndrome

Organism: Rattus norvegicus
Source: Rat Genome Database disease ontology annotations
Evidence codes: ISO sequence orthology

An autoinflammation, panniculitis, and dermatosis syndrome characterized by the onset of autoinflammatory features in infancy, including fever, aseptic skin lesions, panniculitis, and poor wound healing that has material basis in heterozygous dominant-negative mutation in the OTULIN gene on chromosome 5p15.

Genes annotated directly (1):
- Otulin (OTU deubiquitinase with linear linkage specificity): ISO from ClinVar; ISO from OMIM

Identifier: DOID:0061169
Parent terms: is a autosomal dominant disease; is a autoinflammation, panniculitis, and dermatosis syndrome
